Pituicytoma
Homo sapiens, DisGeNET, all sources

UMLS: C2986550
Class: Neoplastic Process

Score below 0.1, mostly text-mined (7):
NKX2-1, TTF1, POMC, SST, SSTR2, STAT6, OLIG2
